Organism: Mus musculus
Source: miEAA, miRWalk Pathways mature

microRNAs (15):
mmu-let-7b-5p mmu-miR-15a-5p mmu-miR-17-5p mmu-miR-19b-3p mmu-miR-223-3p mmu-miR-24-3p mmu-miR-26a-5p mmu-miR-297a-5p mmu-miR-30e-5p mmu-miR-324-3p mmu-miR-340-5p mmu-miR-425-5p mmu-miR-541-5p mmu-miR-7b-5p mmu-miR-9-5p

microRNA set: mmu00534 Heparan sulfate biosynthesis
